Phenotype: increased duration of protein localization to kinetochore during vegetative growth
Species: Schizosaccharomyces pombe
Database: PomBase single-locus phenotype annotations
Description: A cell phenotype observed in the vegetative growth phase of the life cycle in which one or more proteins is localized to the kinetochore of a chromosome for a longer time than normal.
Identifier: FYPO:0003351
Synonyms: increased duration of protein localisation to kinetochore during vegetative growth; prolonged protein localization to kinetochore during vegetative growth
Parent terms: is a abnormal protein localization to kinetochore during vegetative growth

Genes whose perturbation gives this phenotype (3):
- cdc13 (G2/M B-type cyclin Cdc13): cdc13delta1-81 (partial_amino_acid_deletion, Overexpression, microscopy) PMID:16824200
- cid12 (poly(A) polymerase Cid12): cid12delta (deletion, microscopy) PMID:16738311
- rdp1 (RNA-directed RNA polymerase (RDRC) Rdp1): rdp1delta (deletion, microscopy) PMID:16738311
